# Presynaptic nicotinic acetylcholine receptors

Organism: Homo sapiens
Source: Harmonizome dataset Reactome Pathways 2024
Set type: pathway
Association: protein-pathway associations from curated pathways
Measurement: association by literature curation

Genes (12):
CHRNG CHRNA4 CHRND CHRNB2 CHRNE CHRNB3 CHRNA5 CHRNA6 CHRNA3 CHRNB4 CHRNA1 CHRNA2

Link: https://reactome.org/PathwayBrowser/#/R-HSA-622323
